Organism: Homo sapiens
Source: Harmonizome dataset Rummagene Transcription Factor Associations 2026
Set type: transcription factor
Association: gene-transcription factor associations from automated text-mining of biomedical literature
Measurement: association by text-mining

Genes (127):
- AARSD1 (alanyl-tRNA synthetase domain containing 1)
- ADARB1 (adenosine deaminase RNA specific B1)
- AMY1A (amylase alpha 1A)
- AMY2A (amylase alpha 2A)
- ANGPTL2 (angiopoietin like 2)
- ANO3 (anoctamin 3)
- ANO5 (anoctamin 5)
- AP1G1 (adaptor related protein complex 1 subunit gamma 1)
- ARHGAP25 (Rho GTPase activating protein 25)
- BAZ2B (bromodomain adjacent to zinc finger domain 2B)
- BCL11A (BCL11 transcription factor A)
- BDNF (brain derived neurotrophic factor)
- BECN1 (beclin 1)
- BNIP3L (BCL2 interacting protein 3 like)
- BRCA1 (BRCA1 DNA repair associated)
- C2CD2L (C2CD2 like)
- CACNG1 (calcium voltage-gated channel auxiliary subunit gamma 1)
- CACNG4 (calcium voltage-gated channel auxiliary subunit gamma 4)
- CD9 (CD9 molecule)
- CDS2 (CDP-diacylglycerol synthase 2)
- CEBPB (CCAAT enhancer binding protein beta)
- COL6A1 (collagen type VI alpha 1 chain)
- COL6A2 (collagen type VI alpha 2 chain)
- DBT (dihydrolipoamide branched chain transacylase E2)
- DHODH (dihydroorotate dehydrogenase (quinone))
- DHX38 (DEAH-box helicase 38)
- DLK1 (delta like non-canonical Notch ligand 1)
- DPH5 (diphthamide biosynthesis 5)
- DPYSL2 (dihydropyrimidinase like 2)
- EBF2 (EBF transcription factor 2)
- EGFR (epidermal growth factor receptor)
- EGR1 (early growth response 1)
- EPB41L1 (erythrocyte membrane protein band 4.1 like 1)
- FANCF (FA complementation group F)
- FIBIN (fin bud initiation factor homolog)
- GDF5 (growth differentiation factor 5)
- GFPT1 (glutamine--fructose-6-phosphate transaminase 1)
- GLI3 (GLI family zinc finger 3)
- GLP2R (glucagon like peptide 2 receptor)
- GNRH1 (gonadotropin releasing hormone 1)
- GOLGA7 (golgin A7)
- GPAT4 (glycerol-3-phosphate acyltransferase 4)
- GRB2 (growth factor receptor bound protein 2)
- GSPT2 (G1 to S phase transition 2)
- HIC2 (HIC ZBTB transcriptional repressor 2)
- HMGCL (3-hydroxy-3-methylglutaryl-CoA lyase)
- IFNLR1 (interferon lambda receptor 1)
- IL22RA1 (interleukin 22 receptor subunit alpha 1)
- ITGB2 (integrin subunit beta 2)
- JPT1 (Jupiter microtubule associated homolog 1)
- KCNMA1 (potassium calcium-activated channel subfamily M alpha 1)
- KCTD9 (potassium channel tetramerization domain containing 9)
- KIF11 (kinesin family member 11)
- LHX8 (LIM homeobox 8)
- LMX1B (LIM homeobox transcription factor 1 beta)
- LSS (lanosterol synthase)
- LYPLA2 (lysophospholipase 2)
- MARCHF5 (membrane associated ring-CH-type finger 5)
- MED31 (mediator complex subunit 31)
- MMP2 (matrix metallopeptidase 2)
- MSN (moesin)
- NEFM (neurofilament medium chain)
- NFS1 (NFS1 cysteine desulfurase)
- NFU1 (NFU1 iron-sulfur cluster scaffold)
- NKX2-6 (NK2 homeobox 6)
- NLGN4Y (neuroligin 4 Y-linked)
- NOL11 (nucleolar protein 11)
- NOVA1 (NOVA alternative splicing regulator 1)
- NRXN3 (neurexin 3)
- NTF3 (neurotrophin 3)
- OPTC (opticin)
- OSGIN1 (oxidative stress induced growth inhibitor 1)
- PADI1 (peptidyl arginine deiminase 1)
- PADI3 (peptidyl arginine deiminase 3)
- PAFAH1B1 (platelet activating factor acetylhydrolase 1b regulatory subunit 1)
- PCNA (proliferating cell nuclear antigen)
- PEDS1 (plasmanylethanolamine desaturase 1)
- PEX13 (peroxisomal biogenesis factor 13)
- PFDN1 (prefoldin subunit 1)
- PLA2G4A (phospholipase A2 group IVA)
- PNRC2 (proline rich nuclear receptor coactivator 2)
- PPP2R2A (protein phosphatase 2 regulatory subunit Balpha)
- PRKCA (protein kinase C alpha)
- PRNP (prion protein (Kanno blood group))
- PSMD12 (proteasome 26S subunit, non-ATPase 12)
- PSME3 (proteasome activator subunit 3)
- PTGES3L (prostaglandin E synthase 3 like)
- PTGS2 (prostaglandin-endoperoxide synthase 2)
- PTPN1 (protein tyrosine phosphatase non-receptor type 1)
- PTPRS (protein tyrosine phosphatase receptor type S)
- PUS10 (pseudouridine synthase 10)
- RASSF2 (Ras association domain family member 2)
- RCAN3 (regulator of calcineurin 3)
- REL (REL proto-oncogene, NF-kB subunit)
- RND2 (Rho family GTPase 2)
- RNF114 (ring finger protein 114)
- ROMO1 (reactive oxygen species modulator 1)
- RPL27 (ribosomal protein L27)
- RRN3 (RNA polymerase I transcription factor RRN3)
- RSL1D1 (ribosomal L1 domain containing 1)
- RUNDC1 (RUN domain containing 1)
- S100B (S100 calcium binding protein B)
- SANBR (SANT and BTB domain regulator of CSR)
- SEMA3A (semaphorin 3A)
- SERINC1 (serine incorporator 1)
- SFRP1 (secreted frizzled related protein 1)
- SGF29 (SAGA complex associated factor 29)
- SLC17A6 (solute carrier family 17 member 6)
- SLC23A2 (solute carrier family 23 member 2)
- SLC9A8 (solute carrier family 9 member A8)
- SNAI1 (snail family transcriptional repressor 1)
- SNAP29 (synaptosome associated protein 29)
- SPATA2 (spermatogenesis associated 2)
- SRSF10 (serine and arginine rich splicing factor 10)
- SUMO2 (small ubiquitin like modifier 2)
- TACR3 (tachykinin receptor 3)
- TICAM1 (TIR domain containing adaptor molecule 1)
- TLR2 (toll like receptor 2)
- TMEM230 (transmembrane protein 230)
- UBE2L3 (ubiquitin conjugating enzyme E2 L3)
- UBE2V1 (ubiquitin conjugating enzyme E2 V1)
- USP34 (ubiquitin specific peptidase 34)
- VOPP1 (VOPP1 WW domain binding protein)
- WSB1 (WD repeat and SOCS box containing 1)
- XPO1 (exportin 1)
- ZBTB34 (zinc finger and BTB domain containing 34)
- ZBTB43 (zinc finger and BTB domain containing 43)

Gene set: PMC11629026-VMS3-11-e70074-s003.xlsx-SRY-Gene_name_SRY
Study: PMC11629026
